Organism: Homo sapiens
Source: Harmonizome dataset GO Biological Process Annotations
Set type: biological process
Association: gene-biological process associations from curated gene annotations
Measurement: association by literature curation

Genes (21):
ARID5A, BRD7, WBP2, NAP1L2, SNAI2, MAPK3, FOXP3, RPS6KA5, ARRB1, RUVBL2, NFE2, PPARGC1A, BRCA1, LIF, RPS6KA4, PAXIP1, MUC1, SOX4, IL1B, NOS1, TGFB1

Set: positive regulation of peptidyl-lysine acetylation
Any process that activates or increases the frequency, rate or extent of peptidyl-lysine acetylation. (Gene Ontology, GO_2000758)
Link: http://amigo.geneontology.org/amigo/term/GO:2000758
